Organism: Mus musculus
Source: MSigDB 2026.2.Mm, GO biological process

Members (242):
Csn3, Calr, Ctnnd1, Apbb1, Dsg1a, Coa8, Rassf2, Ccser1, Cuedc2, Mfsd1, Ep300, Irgm1, Afm, Ifi30, Cdk7, Dcaf11, Gps1, Usp33, Naa30, Bag6, Igtp, Dsp, Rassf1, Cbx4, Pex19,
Tcf3, Rtn4, Pdcl3, Get1, Tspan1, Ptges3, Ehmt1, Ncor2, Cct5, Wfs1, Rps7, Swsap1, Pdcd10, Kcnu1, Rpl11, Cog3, Nlk, Epha4, Frey1, Tbrg1, Gpihbp1, Wdr81, Bag1, Sox17, Tesc,
Marchf7, A1cf, Bag3, Naa16, Aak1, Park7, Igf1, Trim44, Pak4, Golga7, Dbr1, Otud3, Trp53, Gapdh, Usp2, Creb1, Pfn1, Msx1, Mapk3, Paqr4, Bbof1, Usp27x, Atp1b3, Kdf1, Nckap1,
Tmc6, Ufl1, Cct6a, Usp7, Hypk, Stk3, Pten, Bag4, Stx12, Josd2, Pink1, Mul1, Dsc3, Per3, Lamp1, Smad3, Cdc37l1, Mt3, Atm, Lamp2, Mfsd8, Apoa2, Pik3r1, Sox4, Cd83,
Stk4, Cdkn2a, Usp13, Zfp207, Mcm8, Taf9, Tbl1x, Brinp1, Nop53, Ncln, Atp1b2, Crebbp, Ywhag, Cct7, Hcfc1, Usp29, Pml, Ift80, Tcp1, Tti1, Taf9b, Ank2, Pim2, Fbxw7, Phb2,
Wnt10b, Hsp90ab1, Cct8, Cct2, Saxo1, Ube2b, Phb1, Chp1, Mtrr, Gtpbp4, Dsg1c, Pfn2, Flna, Trim39, Ppp1ca, Morc3, Rab21, Flot2, Grn, Stxbp1, Mapk8ip3, Hspa1a, Plpp3, Efna1, P3h1,
Crebl2, Ipo9, Abtb3, Mdm4, Cct3, Ppp1r10, Zbed3, Ubr4, H1f5, Ahsp, Cblc, Pyurf, Hip1r, Prkaa1, Hps4, Pin1rt1, Cdc37, Sav1, Cfp, Sumo1, Cryaa, Rabl3, Glmp, Dsg1b, Pim1,
Wiz, Gnaq, Cct4, Cryab, Rpl23, Usp9x, Pin1, Ccnh, Akt2, Naa15, Usp19, Dvl1, Trim37, Hip1, Hspa1b, Dvl3, Telo2, Herc2, Ip6k2, Tmem88, Prkn, Tnip2, Egln3, Ncor1, Hsp90aa1,
Pex6, Bag2, Clu, Trex1, Cog7, Hspd1, Cbl, Caml, Dnaja3, Sppl2c, Tsc1, Apoa1, Usp36, Mtmr9, Gm715, Syvn1, Cblb, Cep63, Prkra, Rab3gap1, Tyrobp, Atp1b1, Chek2, Cd74, Smo,
Tmc8, Sec16a, Hspb1, Npm1, Rpl5, Apbb2, Crtap, Ppib, Stub1, Irgm2, Smad7, Zswim7, Akt1, Tuba1a, D7Ertd443e, Bag5, Stxbp4

Set: GOBP_PROTEIN_STABILIZATION
protein stabilization
Exact source: GO:0050821
